# ATP-dependent histone chaperone activity

Organism: Gallus gallus
Source: Gene Ontology annotations
Aspect: molecular function
Evidence codes: IEA electronic annotation

Binding to and carrying a histone or a histone complex to unload or deposit it as a nucleosome, driven by ATP hydrolysis.

Genes annotated directly (1):
- SMARCAD1 (SWI/SNF-related, matrix-associated actin-dependent regulator of chromatin, subfamily a, containing DEAD/H box 1): enables, IEA

Further genes annotated to more specific terms (1):
- A0A8V0XAB0

Identifier: GO:0140674
Parent terms: is a catalytic activity, acting on a protein; is a ATP-dependent chromatin remodeler activity; is a histone chaperone activity
Child terms with annotated genes: ATP-dependent H3-H4 histone complex chaperone activity (1)
